GO term: peroxisomal matrix
Species: Gallus gallus
Database: Gene Ontology annotations
Description: The volume contained within the membranes of a peroxisome; in many cells the matrix contains a crystalloid core largely composed of urate oxidase.
Identifier: GO:0005782
Synonyms: peroxisomal lumen
Parent terms: is a microbody lumen; part of peroxisome
Aspect: cellular component
Evidence codes: IBA biological aspect of ancestor; IEA electronic annotation; ISS sequence or structural similarity

Genes annotated directly (7):
- ACOT8 (acyl-CoA thioesterase 8): is active in, IBA; IEA | located in, IEA
- HAO2 (hydroxyacid oxidase 2): is active in, IBA | located in, IEA
- IDE (insulin degrading enzyme): is active in, IBA
- MLYCD (malonyl-CoA decarboxylase): is active in, IBA
- PEX5 (peroxisomal biogenesis factor 5): located in, IEA; ISS | is active in, ISS
- PEX7 (peroxisomal biogenesis factor 7): is active in, IBA | located in, IEA
- SCP2 (sterol carrier protein 2): located in, ISS

Genes annotated directly: is active in, IEA (4):
ATM, CRYM, EHHADH, PIPOX

Genes annotated directly: located in, IEA (6):
AGXT CAT DAO HAO1 LONP2 NUDT7
